Wnt receptor activity (GO:0042813)
Mus musculus, miEAA, GO Annotations indirect mature

microRNAs (68):
- mmu-miR-466d-3p
- mmu-miR-1195
- mmu-miR-3059-5p
- mmu-miR-125a-5p
- mmu-miR-374b-5p
- mmu-miR-376c-3p
- mmu-miR-194-5p
- mmu-miR-183-5p
- mmu-miR-297b-3p
- mmu-miR-301b-3p
- mmu-miR-3961
- mmu-miR-499-5p
- mmu-miR-466n-3p
- mmu-miR-19a-3p
- mmu-miR-467f
- mmu-miR-324-3p
- mmu-miR-669e-5p
- mmu-miR-3113-5p
- mmu-miR-124-3p
- mmu-miR-669f-3p
- mmu-miR-742-3p
- mmu-miR-466d-5p
- mmu-miR-673-5p
- mmu-miR-466l-5p
- mmu-miR-188-5p
- mmu-miR-297a-5p
- mmu-miR-344d-3p
- mmu-miR-344e-3p
- mmu-miR-7b-5p
- mmu-miR-1a-3p
- mmu-miR-3082-5p
- mmu-miR-669m-3p
- mmu-miR-3065-5p
- mmu-miR-3089-5p
- mmu-miR-369-3p
- mmu-miR-466k
- mmu-miR-1192
- mmu-miR-1958
- mmu-miR-670-5p
- mmu-miR-495-3p
- mmu-miR-200a-3p
- mmu-miR-188-3p
- mmu-miR-181a-5p
- mmu-miR-804
- mmu-let-7b-5p
- mmu-miR-340-5p
- mmu-miR-200b-3p
- mmu-miR-654-3p
- mmu-miR-26a-5p
- mmu-miR-466e-3p
- mmu-miR-410-3p
- mmu-miR-9-5p
- mmu-miR-129-5p
- mmu-miR-184-3p
- mmu-miR-466i-5p
- mmu-miR-126a-3p
- mmu-miR-466a-3p
- mmu-miR-544-5p
- mmu-miR-31-5p
- mmu-miR-139-5p
- mmu-miR-351-5p
- mmu-miR-323-3p
- mmu-miR-467g
- mmu-miR-19b-3p
- mmu-miR-206-3p
- mmu-miR-1897-5p
- mmu-miR-125b-5p
- mmu-miR-30e-5p
